Gene list: CLEC12A
Species: Homo sapiens
Database: Enrichr library BioPlex 2017
Set type: proteins that physically interact with the named protein or belong to its complex
Resource: http://bioplex.hms.harvard.edu/

Genes (23):
- STX10 (syntaxin 10)
- XPO5 (exportin 5)
- STX6 (syntaxin 6)
- DNAJC1 (DnaJ heat shock protein family (Hsp40) member C1)
- BNIP1 (BCL2 interacting protein 1)
- MESD (mesoderm development LRP chaperone)
- PBXIP1 (PBX homeobox interacting protein 1)
- COLEC12 (collectin subfamily member 12)
- GOSR1 (golgi SNAP receptor complex member 1)
- VTI1B (vesicle transport through interaction with t-SNAREs 1B)
- VTI1A (vesicle transport through interaction with t-SNAREs 1A)
- ADAMTS2 (ADAM metallopeptidase with thrombospondin type 1 motif 2)
- LRP11 (LDL receptor related protein 11)
- SOX13 (SRY-box transcription factor 13)
- STX5 (syntaxin 5)
- IKBIP (IKBKB interacting protein)
- STX18 (syntaxin 18)
- STX8 (syntaxin 8)
- GOSR2 (golgi SNAP receptor complex member 2)
- VAMP4 (vesicle associated membrane protein 4)
- APP (amyloid beta precursor protein)
- MAN2A2 (mannosidase alpha class 2A member 2)
- GAS6 (growth arrest specific 6)
